Phenotype: Upper-limb joint contracture
Species: Homo sapiens
Database: Human Phenotype Ontology gene annotations
Description: A limitation in the passive range of motion of a joint of the upper limb resulting from loss of elasticity in the periarticular tissues owing to structural changes of non-bony tissues, such as muscles, tendons, ligaments, joint capsules or skin.
Identifier: HP:0100360
Synonyms: Contractures of the joints of the upper limbs
Parent terms: is a Limb joint contracture
Child terms with annotated genes: Wrist flexion contracture (41); Joint contracture of the hand (300); Elbow contracture (119); Forearm supination contracture (1); Shoulder contracture (15)
Further genes annotated only to more specific terms: 371

Genes with this phenotype in their diseases (14):
- ERLIN1 (ER lipid raft associated 1): Juvenile amyotrophic lateral sclerosis (ORPHA:300605, frequent)
- SPTLC2 (serine palmitoyltransferase long chain base subunit 2): Juvenile amyotrophic lateral sclerosis (ORPHA:300605, frequent)
- ALS2 (alsin Rho guanine nucleotide exchange factor ALS2): Juvenile amyotrophic lateral sclerosis (ORPHA:300605, frequent)
- SPTLC1 (serine palmitoyltransferase long chain base subunit 1): Juvenile amyotrophic lateral sclerosis (ORPHA:300605, frequent)
- GNE (glucosamine (UDP-N-acetyl)-2-epimerase/N-acetylmannosamine kinase): Juvenile amyotrophic lateral sclerosis (ORPHA:300605, frequent)
- SIGMAR1 (sigma receptor chaperone 1): Juvenile amyotrophic lateral sclerosis (ORPHA:300605, frequent)
- ATP13A2 (ATPase cation transporting 13A2): Juvenile amyotrophic lateral sclerosis (ORPHA:300605, frequent)
- SYNE1 (spectrin repeat containing nuclear envelope protein 1): Juvenile amyotrophic lateral sclerosis (ORPHA:300605, frequent)
- TRMT2B (tRNA methyltransferase 2B): Juvenile amyotrophic lateral sclerosis (ORPHA:300605, frequent)
- TARDBP (TAR DNA binding protein): Juvenile amyotrophic lateral sclerosis (ORPHA:300605, frequent)
- UBQLN2 (ubiquilin 2): Juvenile amyotrophic lateral sclerosis (ORPHA:300605, frequent)
- SORD (sorbitol dehydrogenase): Juvenile amyotrophic lateral sclerosis (ORPHA:300605, frequent)
- FUS (FUS DNA/RNA binding protein): Juvenile amyotrophic lateral sclerosis (ORPHA:300605, frequent)
- SPG11 (SPG11 vesicle trafficking associated, spatacsin): Juvenile amyotrophic lateral sclerosis (ORPHA:300605, frequent)
